Phenotype: increased (1->3)-alpha-D-glucan level in periplasmic space
Species: Schizosaccharomyces pombe
Database: PomBase single-locus phenotype annotations
Description: A cell phenotype observed in the vegetative growth phase of the life cycle in which the amount of (1->3)-alpha-D-glucan measured in the periplasmic space is greater than normal.
Identifier: FYPO:0005754
Synonyms: increased (1,3)alpha-D-glucan level in periplasmic space; increased (1->3)-alpha-D-glucan level in periplasmic space during vegetative growth; increased 1,3-alpha-D-glucan level in periplasmic space; increased level of (1->3)-alpha-D-glucan in periplasmic space
Parent terms: is a increased polysaccharide level during vegetative growth

Genes whose perturbation gives this phenotype (1):
- css1 (inositol phosphosphingolipid phospholipase C Css1): css1-2 (amino_acid_mutation, Not assayed or wild type, microscopy) PMID:11514435
